# Intracranial Hypertension

Organism: Homo sapiens
Source: DisGeNET, all sources
Class: Finding

Score 0.3 or more (1):
SLC4A10

Score 0.1 to 0.3 (70):
AKT1 APC FAS BMPR1A BRAF C4A CASR KRIT1 CCR1 CTNNB1 ERF FGFR3 FGFR2 GLB1 GNA11 MSH6 HLA-B IL10 IL12A KRAS L1CAM LRP5 EPCAM MEFV MLH1
MSH2 NF2 PDE4D PDGFB PIK3CA PMS1 PMS2 PRF1 PRKAR1A PTEN RPS20 SDHB SDHC SDHD SMARCB1 STAT4 TCF12 TGFBR2 TLR4 TSC1 TSC2 TWIST1 VHL ZIC1 KLRC4
KIAA0586 SEC23B PDCD10 FAN1 DKK1 MLH3 SOST SUFU ERAP1 NLRC4 ALX4 SEMA4A CSPP1 CCM2 ANTXR1 NLRP3 IL23R UBAC2 KLLN IL12A-AS1

Score below 0.1, mostly text-mined (1):
- CASP8 (caspase 8)

UMLS: C0151740
